Organism: Homo sapiens
Source: Harmonizome dataset Pathway Commons Protein-Protein Interactions
Set type: interacting protein
Association: protein-protein associations from low-throughput or high-throughput protein-protein interaction data
Measurement: association by data aggregation

Genes (314):
PHF6, ABCA1, TPH1, EP400, HSPD1, PTBP1, FAF2, NCOR1, CACNA1G, PRR11, GPR158, ABCA9, DCAF7, CTR9, RUNX1, ADAMTS20, RAD50, DACT1, ZC3H18, TENM2, CSF1, NAV3, HK1, DYNLRB1, FRMPD4,
ST6GALNAC6, QPCTL, ZZEF1, SYNE1, MAP3K5, TRRAP, HSPB1, INSM1, ZBTB40, PADI2, TNS2, HNRNPC, PALD1, SMYD4, ADNP, KCNG3, LGALS7B, TRAP1, POLG, RRP1B, SGO2, MED12L, ZNF354B, ACTC1, CALD1,
WIPF1, MRTFA, NUP98, ZNF541, TPP1, TUBB6, CDC42EP1, KLF10, TRPM1, PDHA2, LRP1B, NPTX2, PGD, ERP44, MAGEB10, PHF20, TBL2, PITX2, H1-1, RPS27L, CFAP91, NPC1L1, PPP2R3B, SDF4, CNOT4,
MAP3K7, ARFGAP1, OPHN1, ITGAL, CFL1, DHX58, TUBB3, CSMD2, SIPA1L3, CDV3, NRDC, DNAJB12, MAP3K1, FLNA, PSMA3, OBSCN, CLSTN1, H2AZ1, SUCLG1, CAVIN3, PKM, AIFM2, ALPK3, CYBA, RPS16,
MRPL14, UBA1, DIRAS2, MAP7D1, NFIL3, GEMIN5, KIF20B, PHB2, CENPV, RBFA, SBNO2, MAST4, FANCM, HCFC2, RPP30, ARID4B, FOXC2, MIB1, CROCC, SLC25A10, GABRR1, IL1B, MYO18A, SAMD9L, IL16,
DDX24, IGF2BP2, SUCLG2, TRAK1, TMEM131L, RRM1, TERF2, MYO1D, ARID5B, FZR1, SMARCA5, TUFM, HIRA, OTUD4, AP4B1, ABRA, ATP6V1D, DYNC1LI1, ETV6, RBM39, PRG4, HOXA10, GSK3B, SQOR, RBFOX2,
CLEC11A, ETV3, BICRA, GFPT1, DUSP15, EPC1, PDLIM4, ZNF106, BUB1, RPS21, UBA52, ARG1, ZFHX3, FN1, JUN, MCM4, PLA2G4A, PPIP5K2, PDS5B, RBM10, FRMD6, CALCOCO2, CNTN5, SPATA31H1, PCBP2,
RIMS2, DDX51, PRKAR1B, RPRD2, SNRPF, MUC3A, USP36, KARS1, TEX2, PLEKHH1, ATM, NOMO2, EXOSC1, RALGAPA1, TDG, PSMD2, ZC3H7B, TXN, FASTKD1, CPSF2, RPL26L1, TNFRSF18, H2AC4, SMTN, H3-3A,
AGK, KMT2A, LOX, CCM2L, HOXB5, MTRF1, ACACA, RUNX2, PLOD2, MCF2L2, TMPRSS11A, TAF2, AHNAK, CKAP4, PPA2, ZBTB18, USP48, SNX19, CYP2U1, KALRN, LUZP1, DNAH8, UBTF, AGPAT1, ZNF586,
CHAF1B, BPTF, TRABD2A, SDHA, RAG1, FOSL2, DIP2B, LGALS1, SMC6, PREX2, CTBP1, SACS, YAF2, CEP170, TUBA4A, DDX47, USP10, XYLT1, PML, ACACB, ERBIN, H2BC14, MYC, FAM117B, LIMS1,
DENND6B, WDFY3, CNOT11, LBX2, GTF3C4, MFHAS1, POLR3A, LCN12, ABCB1, MUC5AC, FZD10, RAB11FIP5, BRWD1, CDC26, TNPO1, SETX, SHE, RPS2, MAGI1, DPM1, RFX7, BAHCC1, NAIP, MATN4, CDK5RAP2,
PSMC1, NCOR2, ATP5PO, SNRPD2, ATP5F1C, SHANK2, PRRC2A, C4A, DENND3, MRGBP, HADHB, AJAP1, MIDEAS, SERPINH1, KANK2, MCTP2, MAX, ZNF740, HSD17B4, UQCRFS1, BRD10, KIF12, POP4, IMMT, MAP1A,
XKRX, CBFB, KIAA0319, SH3RF1, ELFN1, AHNAK2, ANLN, NPR1, FERMT3, TNR, CEP55, SEC11C, PFDN2, EHHADH

Gene list: ZNF703
zinc finger protein 703.  (NCBI Entrez Gene Database, 80139)
Link: http://www.ncbi.nlm.nih.gov/gene/80139
